Compound: liothyronine
Species: Homo sapiens
Database: DSigDB
Evidence: text mining of abstracts

Genes named with it (172):
- ABCA1 (ATP binding cassette subfamily A member 1): PMID 21821675, 22823995, 22889935, 22024450, 21605865, 23416120
- ABCG8: PMID 22829162, 21605865, 21605865, 23962444, 23962444
- ACE: PMID 23257210, 23543433, 23543433, 24325055, 20575638
- ACHE: PMID 21414370, 20353937, 21676081, 21823045, 20599606
- AGRP: PMID 20541664, 24344330, 22100407, 22554475, 22514318, 22294347
- AGT: PMID 23807455, 20122986, 20155476, 23637941, 20131037, 20303812
- AHR: PMID 22966911, 22784254, 23539207, 20190398, 21383778
- AKR1B1: PMID 21390402, 20015451, 22245847, 20718768, 24002037, 23806847
- ALB (albumin): PMID 23432574, 21404750, 24579248, 21389695, 23195135, 23195135
- ATP1B1: PMID 24476479, 22460532, 21269433, 22279935, 23183240, 22789468
- ATP8A2: PMID 19878644, 20802119, 22119596, 24024336, 23784545, 24144810
- AURKB: PMID 21354437, 21835052, 21239609, 23955482, 24218147, 24564652
- BCL2: PMID 23689003, 22024335, 19723706, 21185833, 19861975, 22911894
- BDNF-AS: PMID 21436126, 23578391, 21281695, 22024335, 22024335, 20018181
- BRD2: PMID 21622145, 22205630, 21123938, 23354086, 22652013, 24002037
- CASP3: PMID 20807179, 23489246, 21215783, 24604622, 21185833, 20880184
- CAV3: PMID 21611807, 20025630, 22178560, 24165276, 24476075, 24476075
- CBL: PMID 21664416, 23607319, 20015660, 21751158, 19789638, 20702748
- CD177: PMID 20868274, 24011085, 24496617, 23924944, 20133461, 21524387
- CEACAM1: PMID 21881817, 21642376, 21467300, 23123502, 23525287, 23588610
- CFB: PMID 23736053, 23906223, 24706975, 23472026, 23479761, 23512955
- COX8C: PMID 20146079, 21586575, 20932836, 23014708, 24980078, 21729238
- CYGB: PMID 23724291, 21523860, 24582860, 23691348, 19808952, 23629516
- CYP2B6: PMID 22659317, 20573785, 23307792, 21900384, 22387749, 22387749
- CYP2C8: PMID 22487252, 21540284, 23807523, 24588224, 22142812, 23924605
- CYREN: PMID 23883693, 24161779, 21825978, 23662673, 19902155, 22508366
- CYSLTR2: PMID 19016324, 24931193, 22170796, 20352046, 23457410
- DAND5: PMID 22500101, 20573951, 21900384, 20060878, 22784385
- DCX: PMID 19835665, 22497336, 22560077, 20412599, 20959135, 22595232
- DDR2: PMID 22075692, 23394545, 21874600, 21652727, 21756309, 19906816
- DDT: PMID 21613298, 24529002, 20888641, 19939474, 21787613, 21237513
- DECR1: PMID 24467707, 22903797, 21321110, 23028364, 20947510, 23404210
- DHFR: PMID 23807455, 22789749, 23773982, 23861374, 22294347, 23070090
- DIDO1: PMID 21415143, 24440748, 22222482, 22198122, 20608846, 24646676
- DIO3: PMID 23248649, 23282080, 21936673, 24145050, 21429942, 23586759
- DUOX2: PMID 21704604, 21835056, 21321110, 21321110, 21543982, 19952225
- DUOXA2: PMID 21321110, 23292166, 20826581, 21367925, 21511237, 23404134
- EDN1: PMID 24936187, 24444496, 20880184, 20880184, 22784385, 21533184
- EFEMP2: PMID 22574274, 23224839, 23288248, 20807317, 23715956, 22421533
- EGF: PMID 22434586, 23432458, 23356981, 23338937, 23979835, 24038753
- EPHB2: PMID 22134702, 22229106, 22889935, 23015753, 22039709, 22889145
- EREG: PMID 20626568, 24252334, 24045481, 24045481, 23647190
- ESR1: PMID 20722048, 20837100, 21584752, 22487252, 21269433, 23841029
- EVA1C: PMID 22116356, 20501687, 24760582, 24760582, 22116361, 22116361
- F3: PMID 20186756, 21963894, 24334515, 21257724, 21729238, 22012410
- F8: PMID 22811708, 21257724, 21729238, 24679097, 22102205
- F9 (coagulation factor IX): PMID 22891348, 23809655, 21687604, 20838284, 21367965, 20943721
- FGF13: PMID 22434586, 21835053, 23288248, 19861975, 19861975, 19861975
- FGF21: PMID 24564398, 24564398, 20236931, 20236931, 23759753, 23690091
- FGF23: PMID 21095221, 20879691, 21529443, 22185956, 20709985, 20404925
- G6PC1: PMID 23995837, 23995837, 23922917, 24798031, 21701819, 21701819
- GCG: PMID 22820350, 22919323, 19995850, 21637761, 20520980, 20634525
- GCK (glucokinase): PMID 22574274, 22309807, 20488945, 18691781, 21701819, 18722027
- GGH: PMID 21777655, 20466630, 22005649, 22752970, 19955758, 21162131
- GHRH: PMID 22402582, 22719854, 20602173, 21731713, 23613426
- GINS1: PMID 24564398, 23955482, 23712835, 23571332, 20303812, 23948263
- GIPC1 (GIPC PDZ domain containing family member 1): PMID 20826581, 21367925, 23404134, 20060878, 23010498, 22874065
- GJA1: PMID 23515877, 23515877, 21442762, 21442762, 24002037, 20932836
- GP6 (glycoprotein VI platelet): PMID 21670063, 22967501, 22967501, 23070090, 23070090
- GPX1: PMID 23900777, 25049744, 21590696, 23381681, 24679929, 20123122
- GYPE: PMID 22268003, 22185956, 22185956, 22037397, 21122677, 19910387
- HBB: PMID 20548073, 24066698, 23691348, 21150192, 21239157, 22399739
- HDAC2 (histone deacetylase 2): PMID 20427468, 20427468, 21292823, 20965228, 24055033, 20352046
- HERC2 (HECT and RLD domain containing E3 ubiquitin protein ligase 2): PMID 22258767, 22002935, 23861374, 22663547, 22663547, 24740266
- HOXD13: PMID 22721785, 22760441, 21715241, 22578177, 21890170, 22859314
- HP: PMID 24792207, 22137030, 24743330, 22242614, 22585784
- HSD11B1: PMID 24578612, 23100117, 22724627, 23508715, 23384711, 20660599
- IGF1: PMID 24963134, 22088798, 23381681, 22453523, 20032059, 23164229
- IGFBP1: PMID 21867768, 22290028, 19955758, 24857397, 24813607, 22043265
- IGFBP3: PMID 19941883, 19941883, 21529443, 23098341, 20307267, 23397938
- IGHD2-15 (immunoglobulin heavy diversity 2-15): PMID 23282080, 24145050, 21876836, 24186979, 23011135, 23011135
- IL2: PMID 23924605, 20131033, 23750887, 22010182, 22303717, 22303717
- IL27: PMID 24404171, 24404171, 23874630, 23874630, 24740393
- IL6 (interleukin 6): PMID 22246282, 21540553, 22743177, 22672862, 22672862, 23811187
- INS: PMID 23305647, 21104580, 23902842, 23736053, 21846315, 20303561
- IRF6 (interferon regulatory factor 6): PMID 20194731, 21314737, 22485226, 23296981, 24069456
- ITGA2: PMID 19900468, 19248795, 20133461, 20187783, 19879961, 19903697
- IYD: PMID 20408442, 20298747, 24629858, 23236987, 22865369, 20578903
- KISS1: PMID 23735498, 23735498, 23538709, 24616714, 23613426, 24937427
- KLF9: PMID 22472204, 24503578, 21703645, 21703645, 24618783, 23397585
- KRT6B: PMID 24345235, 21613298, 20408536, 22575326, 20888641, 20345174
- LAT2: PMID 24819605, 24994998, 22543196, 23804198, 21486766, 23696569
- LDHA: PMID 21442236, 21500981, 21103813, 21148787, 23827130, 21947859
- LEP: PMID 19540303, 22175243, 20943814, 23348400, 19955758, 21874600
- MAPK3: PMID 21701583, 22324892, 20232113, 20965228, 21215783, 22792320
- MC4R: PMID 20399831, 20160073, 22100407, 22100407, 22554475
- MMEL1: PMID 20877559, 19769464, 22904175, 24274065, 20501692
- MMP2: PMID 23958302, 21909131, 23442323, 21267453, 24503578
- MMP9: PMID 23159728, 21267453, 22427529, 22207709, 22207709, 23935926
- MPO: PMID 21798344, 22511795, 22197412, 23341060, 21732471, 23041244
- MRS2: PMID 19926783, 21456476, 22801336, 23052798, 20033406, 23951697
- MTR: PMID 22007951, 21707794, 23629943, 19789638, 22421533, 23270597
- NCOA3: PMID 20018181, 20967578, 22474364, 21827732, 24550004, 24673558
- NCOR1: PMID 21474540, 23962846, 24550004, 22878400, 21389087, 23630073
- NELFCD: PMID 21435025, 24404171, 23874630, 24740393, 22708969, 24476075
- NES: PMID 21793703, 23356981, 23338937, 23979835, 23637944, 22115181
- NFE2L1: PMID 21664416, 21568860, 20802119, 24395638, 23873539
- NKX2-1: PMID 21687604, 23051751, 23220413, 22166853, 20926227, 20926227
- NPY: PMID 24344330, 22100407, 22514318, 20506091, 20511732, 22294347
- NR3C1 (nuclear receptor subfamily 3 group C member 1): PMID 20870570, 22960404, 20005050, 22001906, 22577170, 21442976
- NR4A1: PMID 21765997, 22405933, 22082892, 22792320, 24724428, 22056479
- NRGN: PMID 22302310, 22268003, 20054663, 21212296, 21212296, 20041985
- NSG1: PMID 23636281, 23376845, 22383522, 21974928, 22024186
- NUCB2: PMID 23981299, 20675602, 24188681, 20723686, 24146152, 24045481
- OATP1: PMID 22723621, 21508134, 24691440, 24994998, 22294745, 22294745
- OPTN: PMID 23668778, 23811187, 24626803, 21248453, 21248453, 23778345
- P4HB: PMID 22505424, 21315799, 21875564, 21875564, 24512454, 22750028
- PALS2: PMID 23300972, 20113192, 21321127, 21482722, 22253701, 22277881
- PAX8: PMID 20702572, 21687604, 23051751, 21184528, 23697699, 24248179
- PCNA: PMID 21442762, 21273639, 20959135, 23159728, 20123122, 24032715
- PDE8B (phosphodiesterase 8B): PMID 21317282, 24497218, 21367965, 22147956, 23344678, 22494929
- PDSS1 (decaprenyl diphosphate synthase subunit 1): PMID 21280164, 21363934, 22190352, 21261564, 24693967, 23288248
- PGD: PMID 23359226, 20015660, 23416078, 24692351, 24713658, 23827134
- PHETA1: PMID 23305647, 20146079, 20740325, 22306845, 23962444, 24426217
- PLA2G7 (phospholipase A2 group VII): PMID 20018181, 22415764, 22595232, 20566868, 20368265, 22791642
- PLB1: PMID 21131480, 23532677, 21217071, 24683435, 25020733, 21625820
- PLXNA3: PMID 22490198, 23649638, 20416222, 22640277, 22424124, 21253726
- PNPLA3: PMID 21470220, 21454442, 21185413, 22789749, 20094971, 22982786
- POMC: PMID 23136307, 20850439, 21183424, 20939831, 22750776, 21406615
- PPARG: PMID 23818623, 23778345, 20080985, 20080985, 20387030, 20387030
- PRG4: PMID 20347928, 23529044, 23184912, 20378152, 21762038, 21415143
- PRL: PMID 22952723, 23776904, 20113627, 22211273, 22221245, 20008807
- PRMT1: PMID 20872846, 20872846, 22315222, 22315222, 24684177
- PRRT2: PMID 23152155, 22792320, 20730619, 24532656, 20880184, 20658515
- PTH: PMID 23192238, 23790052, 23052798, 24397163, 21182397, 20200941
- PVALB: PMID 24333174, 25098716, 24076339, 22272466, 24083446, 20672239
- RETN: PMID 22982786, 22645452, 21557150, 23384711, 22628336, 23518675
- RHO: PMID 21451022, 21060789, 22556342, 24058409, 22877678, 23363370
- RNASEH2A: PMID 24558356, 23043431, 24044365, 21566120, 22253701, 21994129
- SCD: PMID 24829322, 24265422, 24265422, 19248795, 21217071, 23183240
- SECISBP2: PMID 22247018, 22986150, 23834164, 19769464, 21511232, 20083162
- SERPINA7: PMID 24449667, 20629555, 21719373, 22260853, 23627199, 23926648
- SERPINB2: PMID 21106716, 21106716, 22171322, 22171322, 23014708, 24444496
- SHBG: PMID 22593590, 24165508, 22211273, 22864269, 23548728, 23781319
- SIL1: PMID 23240964, 22102099, 22389997, 22389997, 22821894
- SIRT1: PMID 20668706, 23151359, 23995837, 23922917, 23209300, 23880847
- SLC16A2: PMID 21896621, 21896621, 21896621, 20660303, 23568789, 23568789
- SLC17A5: PMID 21092030, 23767296, 22947348, 24731671, 21559749, 24426217
- SLC25A20: PMID 23689003, 19850152, 20138179, 20933578, 20816995, 19879960
- SLC25A22 (solute carrier family 25 member 22): PMID 20360308, 19002578, 24174637, 20719854, 24989002, 22067320
- SLC2A4: PMID 22136156, 22136156, 22136156, 22663547, 22663547
- SLC52A2: PMID 24218150, 24218150, 23899473, 22659317, 19910387, 20615451
- SLC5A5: PMID 22954554, 22954554, 22443969, 21308730, 23562343, 23178179
- SLC7A1: PMID 24894528, 22644840, 24180706, 21590696, 20501687, 20123122
- SLC7A5: PMID 20548073, 24994998, 21878515, 22543196, 23804198, 21486766
- SNAP25: PMID 22261019, 24134953, 20979446, 21646859, 22696245
- SOD1: PMID 22424124, 20615127, 20544824, 22978595, 23514549, 24971931
- SREBF1: PMID 23221600, 21751158, 23762134, 23712835, 24625548, 20303812
- SST: PMID 24333174, 21689656, 23053568, 23295463, 23538709, 22931988
- STAT3: PMID 20711698, 20503439, 22178560, 24044365, 21566120, 22070983
- TAAR1: PMID 19016324, 19016324, 22442117, 21835056, 20155805, 20155805
- TACR2: PMID 20152797, 22443969, 22686167, 22996689, 22960404, 22989469
- TCP1: PMID 21957775, 24439189, 24446158, 23165002, 22019711
- TENM1: PMID 21461735, 22718304, 22050475, 20950256, 22149743
- TG: PMID 23057311, 22341332, 20113242, 24086088, 24251883, 21983399
- THRA (thyroid hormone receptor alpha): PMID 19427062, 22109994, 22570333, 24847461, 20194731, 23399772
- THRB: PMID 19846169, 20470753, 20470753, 22570333, 19906816, 24847461
- TNF: PMID 22576662, 23716650, 20503439, 22889002, 19508590, 20131037
- TP53 (tumor protein p53): PMID 23024176, 22514318, 22577170, 23943159, 20886113, 21261644
- TRA: PMID 23962846, 20965228, 22801336, 20573951, 22227104, 23630073
- TRAPPC9: PMID 21251942, 20171276, 21508661, 20109501, 20823345, 22481853
- TREH: PMID 24558356, 22930759, 20160415, 22079090, 24971931
- TRH (thyrotropin releasing hormone): PMID 20447070, 21054208, 20943814, 20032051, 21050916, 22759379
- TSC1: PMID 22955376, 23841029, 21159845, 24395638, 20844001, 21994129
- TSHR: PMID 22496347, 21050916, 21512584, 22926325, 21623997, 20010860
- TTR: PMID 20452012, 20941541, 25009532, 23994290, 24177579, 23195135
- TXN: PMID 23991650, 23874007, 21287367, 24196352, 22675319, 21679772
- TYRP1: PMID 20503178, 22237714, 23552723, 23997506, 22245847, 20951798
- VDR: PMID 22218862, 21182397, 20615451, 21401514, 23806847, 23806847
- VEGFA: PMID 23718885, 23900774, 24626803, 19861975, 19861975, 19933425
- VIPR1: PMID 20018181, 22402254, 20814439, 20814439, 24055033
- VWF: PMID 23014708, 21257724, 21257724, 21729238, 21729238, 24679097
